Gene list: MP_ABNORMAL_MEGAKARYOCYTE_MORPHOLOGY
Species: Mus musculus
Database: MSigDB 2026.2.Mm, Mammalian Phenotype Ontology
Description: any structural anomaly of the giant 50 to 100 micron diameter cells with greatly lobulated nuclei found in the bone marrow; mature blood platelets are released from their cytoplasm
Exact source: MP:0002417

Members (86):
- Jak1 (Janus kinase 1)
- Plek2 (pleckstrin 2)
- Foxp3 (forkhead box P3)
- Rb1 (RB transcriptional corepressor 1)
- Zfpm1 (zinc finger protein, multitype 1)
- Fut7 (fucosyltransferase 7)
- S1pr4 (sphingosine-1-phosphate receptor 4)
- Slc4a4 (solute carrier family 4 (anion exchanger), member 4)
- Ifng (interferon gamma)
- Wdr1 (WD repeat domain 1)
- Agbl4 (ATP/GTP binding protein-like 4)
- Pik3c2a (phosphatidylinositol-4-phosphate 3-kinase catalytic subunit type 2 alpha)
- Chd2 (chromodomain helicase DNA binding protein 2)
- Spred2 (sprouty-related EVH1 domain containing 2)
- Gfi1b (growth factor independent 1B)
- Stim1 (stromal interaction molecule 1)
- Gp1ba (glycoprotein 1b, alpha polypeptide)
- Irf8 (interferon regulatory factor 8)
- Meis1 (Meis homeobox 1)
- Ep300 (E1A binding protein p300)
- Tcirg1 (T cell, immune regulator 1, ATPase, H+ transporting, lysosomal V0 protein A3)
- Arhgap21 (Rho GTPase activating protein 21)
- Esr2 (estrogen receptor 2 (beta))
- Vhl (von Hippel-Lindau tumor suppressor)
- Dido1 (death inducer-obliterator 1)
- Myh9 (myosin, heavy polypeptide 9, non-muscle)
- Adora3 (adenosine A3 receptor)
- Nfe2 (nuclear factor, erythroid derived 2)
- Osmr (oncostatin M receptor)
- Rbm38 (RNA binding motif protein 38)
- Ttc7 (tetratricopeptide repeat domain 7)
- Mpig6b (megakaryocyte and platelet inhibitory receptor G6b)
- Rasa3 (RAS p21 protein activator 3)
- Mvk (mevalonate kinase)
- Was (Wiskott-Aldrich syndrome)
- Npm1 (nucleophosmin 1)
- Inca1 (inhibitor of CDK, cyclin A1 interacting protein 1)
- Zfp385a (zinc finger protein 385A)
- Urah (urate (5-hydroxyiso-) hydrolase)
- Gt(ROSA)26Sor (gene trap ROSA 26, Philippe Soriano)
- Cblif (cobalamin binding intrinsic factor)
- Cdk6 (cyclin dependent kinase 6)
- Cbfb (core binding factor beta)
- Mafg (Maf bZIP transcription factor G)
- Jak2 (Janus kinase 2)
- Dcc (DCC netrin 1 receptor)
- Vasp (vasodilator-stimulated phosphoprotein)
- Mxra7 (matrix-remodelling associated 7)
- Pip5k1c (phosphatidylinositol-4-phosphate 5-kinase, type 1 gamma)
- Il6st (interleukin 6 signal transducer)
- Tuba4a (tubulin, alpha 4A)
- Gata1 (GATA binding protein 1)
- Hprt1 (hypoxanthine phosphoribosyltransferase 1)
- Sirpa (signal-regulatory protein alpha)
- Bmal1 (basic helix-loop-helix ARNT like 1)
- Rabggta (Rab geranylgeranyl transferase, a subunit)
- Tpm4 (tropomyosin 4)
- Mmp9 (matrix metallopeptidase 9)
- Flt3 (FMS-like tyrosine kinase 3)
- Pstpip2 (proline-serine-threonine phosphatase-interacting protein 2)
- Pros1 (protein S (alpha))
- Myb (Myb proto-oncogene, transcription factor)
- Ikbkg (inhibitor of kappaB kinase gamma)
- Il2rg (interleukin 2 receptor, gamma chain)
- Thpo (thrombopoietin)
- Abcg5 (ATP binding cassette subfamily G member 5)
- Sos1 (SOS Ras/Rac guanine nucleotide exchange factor 1)
- Asxl1 (ASXL transcriptional regulator 1)
- Bub1b (BUB1B, mitotic checkpoint serine/threonine kinase)
- Ly6a (lymphocyte antigen 6 family member A)
- Ano6 (anoctamin 6)
- Fli1 (Fli1 proto-oncogene, ETS transcription factor)
- Smap1 (small ArfGAP 1)
- Nbeal2 (neurobeachin-like 2)
- Ranbp10 (RAN binding protein 10)
- Ncor2 (nuclear receptor co-repressor 2)
- Med1 (mediator complex subunit 1)
- Fubp1 (far upstream element (FUSE) binding protein 1)
- Bcl2l1 (BCL2-like 1)
- Crebbp (CREB binding protein)
- Mpl (Mpl proto-oncogene, thrombopoietin receptor)
- Rgs18 (regulator of G-protein signaling 18)
- Runx1 (runt related transcription factor 1)
- Kit (Kit proto-oncogene receptor tyrosine kinase)
- Sh2b3 (SH2B adaptor protein 3)
- Samd9l (sterile alpha motif domain containing 9-like)
